Organism: Xenopus laevis
Source: Gene Ontology annotations
Aspect: biological process
Evidence codes: ISS sequence or structural similarity

Genes annotated directly (2):
- flcn.S (folliculin S homeolog): acts upstream of or within, ISS
- pten.L (phosphatase and tensin homolog L homeolog): acts upstream of or within, ISS

GO term: negative regulation of phosphatidylinositol 3-kinase/protein kinase B signal transduction
Any process that stops, prevents, or reduces the frequency, rate or extent of phosphatidylinositol 3-kinase/protein kinase B signal transduction.
Identifier: GO:0051898
Synonyms: negative regulation of phosphatidylinositol 3-kinase signaling/protein kinase B signal transduction; negative regulation of PI3K-PKB/Akt pathway; negative regulation of PI3K/Akt signal transduction; negative regulation of PI3K/PKB signal transduction
Parent terms: is a regulation of phosphatidylinositol 3-kinase/protein kinase B signal transduction; is a negative regulation of intracellular signal transduction
Regulates: negatively regulates phosphatidylinositol 3-kinase/protein kinase B signal transduction
